GRHL2 (grainyhead like transcription factor 2)
Homo sapiens, ChEA3 tissue library, osteoblast

Content: genes co-expressed with the factor in samples of this tissue

Co-expressed genes (300):
UNC80, RP1-76C18.1, ATP10B, AL023806.1, RP11-188P8.3, LINC02898, FRK, RP11-719K4.7, GADL1, FAM228B, PRDM7, ATP9B, RDH16, ADGRD2, CYP3A5, RP11-307A17.2, RPAP2, HLA-DQA1, MIPOL1, RP11-526A4.1, RP11-536C10.3, ADGRF1, ALOX12P2, SPINK9, OPRD1,
RP11-221H10.1, GALR1, NOS1, SPN, KRT18P1, TMEM212, HTN3, PLEKHD1, MUC5B, SACK1F, HELB, CCDC125, HTN1, FAM135B, RP11-398A8.1, KIAA2012, KIAA1328, LRRC74B, MGAT4C, FAM241A, NOPCHAP1, WDPCP, MRPS17P1, DPY19L2P2, STK33,
FSIP2, DCDC1, NCKAP1L, AKR1B15, KIR3DX1, ZNF713, KPNA5, RASEF, DNAH2, TOGARAM2, ZNF670-ZNF695, NWD1, RGR, PLIN5, SEC14L6, LRRC57, CALB1, CDH7, RP5-1000K24.2, RP11-346C16.6, RP11-153I24.5, RP11-169L17.3, IGHVII-20-3, KLRD1, RP11-308D16.2,
ITK, RP11-124D2.7, CFAP97D1, ZBTB8B, SULT1B1, MTRFR, RP11-74M13.4, GYG2P1, SPATS1, TCEAL4P1, TMEM182, REDIC1, ACOXL, HMGB3P18, ALDH8A1, SLC24A4, OLA1P3, KB-1562D12.2, RP11-568G20.2, SLC35E3, SSTR2, ASTN2, ZNF554, PCDHA4, CFAP221,
HBM, MTCO1P4, RP11-399F4.1, RP4-717M23.2, RP11-270M14.1, SLC44A3-AS1, TMEM225, MYH7B, REL, LY9, PDE6A, TTC7B, PIGR, AL596220.1, ATXN3, HNRNPA1P54, CTD-2022H16.1, MTND4P11, ZC3H11D, ZNF26, KIF6, RP11-402K9.1, RP4-682E18.1, IYD, MOBP,
RP11-589C21.1, E2F3P2, SLFN12L, RP11-586D19.1, SIDT1, MRLN, RP11-347H15.1, RP13-643D4.1, PTPN7, OR11H1, CYSLTR1, CA5A, AGBL1, CFAP54, CRX, SLC27A5, VAV1, HYAL6P, AC002486.2, AKIRIN2P1, IGKV1OR22-1, IPPKP1, ZC3H12D, FAM221A, IL12RB1,
C4BPB, YBX1P7, NUGGC, TTC6, AC073333.1, A2ML1, RP11-748L13.2, PTCHD1, RP1-85D24.3, MCF2L2, SYT17, RP11-10O17.1, GULOP, RP11-234P3.4, MRPS36P2, SIGLEC11, SCNN1G, LILRA2, FCAR, SLC14A2, SLC6A2, GFI1B, C16orf82, AKR1D1P1, DDX25,
CD209, NANOG, BLOC1S6, GRIN2B, IDO2, AC010287.1, TCEANC, MYLK3, LRRTM4, ZNF652P1, RHEX, RASSF6, RP1L1, NPAP1, ASB3, HP, ZNF556, LIN28A, SMIM31, PTH2R, CCL22, CCDC122, OPHN1, SPP2, KLC3,
GNRHR2, CR1, KCNJ5, DUX4L17, SLC4A5, ZNF383, MORC4, UBQLN3, BEND2, USP17L27, USP17L28, USP17L29, USP17L30, TBC1D8B, FCRL2, ACSM2A, TRPM8, FAM153B, CES3, TDRD15, USP17L22, C4orf36, FGD2, NOX5, MAB21L3,
COL28A1, CTB-52I2.3, GPR142, CTD-2521M24.4, STRC, RP11-12A20.6, IGHV3OR16-13, AC156455.2, ATP1A4, C2CD3, AP005901.1, IGSF6, IGLV3-19, CFAP107, NLRP12, NIFKP8, RP11-56P9.10, ZIK1P1, GLIPR1L2, SGSM1, CTB-88F18.2, RP11-153M7.3, MACC1, REXO1L1P, CYP4F8,
FAM231C, DNAH9, DUOX1, TSBP1, LST1, LACTBL1, CHRNA7, PADI6, ZNF766, L2HGDH, CCDC30, MYO15A, IZUMO2, RP4-631H13.5, GOLGA6L6, ZNF200, PCBD2, HCAR1, VWA5B1, CT476828.21, CT476828.5, FTO, SHISAL2A, PRND, TMPRSS3,
RP11-22N12.2, CFAP74, CYP4A11, ZNF483, NPFFR1, RP11-321E2.2, AC079355.1, RP1-274L7.4, EPHA10, ADIG, ELOCP33, SRRM4, CHRNB4, FUT6, CATSPERG, PGM5P2, ZNF831, RP11-223J15.2, DEFB132, RP11-720N19.1, NR1H4, USP17L11, OR6K6, CD163, GDA
